# R-loop processing

Organism: Mus musculus
Source: Gene Ontology annotations
Aspect: biological process
Evidence codes: IEA electronic annotation; ISO sequence orthology; ISS sequence or structural similarity

A DNA metabolic process that results in the disassembly of R-loops. R-loops are three-stranded nucleic acid structures consisitng of an RNA:DNA heteroduplex and a looped-out non-template strand. Aberrant formation and persistence of R-loops block transcription elongation and cause DNA damage. Mechanisms that resolve R-loops are essential for genome stability.

Genes annotated directly (4):
- Rad54l2 (RAD54 like 2 (S. cerevisiae)): involved in, ISO
- Rad50 (RAD50 double strand break repair protein): involved in, ISS; ISO
- Srpk2 (serine/arginine-rich protein specific kinase 2): involved in, ISS; ISO
- Ddx23 (DEAD box helicase 23): involved in, IEA; ISO

Genes annotated directly: involved in, ISS; IEA; ISO (6):
- Ddx21 (DExD box helicase 21)
- Mre11a (MRE11A homolog A, double strand break repair nuclease)
- Nbn (nibrin)
- Nfat5 (nuclear factor of activated T cells 5)
- Primpol (primase and polymerase (DNA-directed))
- Sirt7 (sirtuin 7)

Identifier: GO:0062176
Synonyms: R-loop disassembly
Parent terms: is a chromatin remodeling
